TACI and BCMA stimulation of B cell immune responses
Homo sapiens, Enrichr library BioPlanet 2019

Set type: genes taking part in a curated pathway
Resource: https://tripod.nih.gov/bioplanet/

Genes (13):
CHUK, TNFSF13, MAP3K14, TNFRSF13C, MAPK8, TNFSF13B, TRAF2, RELA, TRAF3, TRAF6, MAPK14, TNFRSF17, NFKB1
